Organism: Homo sapiens
Source: miEAA, miRWalk GO mature

microRNAs (21):
hsa-let-7b-5p, hsa-let-7f-5p, hsa-miR-1180-3p, hsa-miR-124-3p, hsa-miR-149-5p, hsa-miR-155-5p, hsa-miR-181b-5p, hsa-miR-183-5p, hsa-miR-186-5p, hsa-miR-21-5p, hsa-miR-218-5p, hsa-miR-26b-5p, hsa-miR-27a-3p, hsa-miR-27b-3p, hsa-miR-30a-3p, hsa-miR-34a-5p, hsa-miR-505-3p, hsa-miR-615-3p, hsa-miR-877-3p, hsa-miR-93-5p, hsa-miR-98-5p

microRNA set: GO0000346 transcription export complex
